Organism: Mus musculus
Source: miEAA, GO Annotations indirect mature

microRNAs (31):
mmu-miR-1192, mmu-miR-129-5p, mmu-miR-132-3p, mmu-miR-136-5p, mmu-miR-137-3p, mmu-miR-155-5p, mmu-miR-17-5p, mmu-miR-188-5p, mmu-miR-19b-3p, mmu-miR-200b-3p, mmu-miR-204-5p, mmu-miR-208a-5p, mmu-miR-211-5p, mmu-miR-214-3p, mmu-miR-26a-5p, mmu-miR-301b-3p, mmu-miR-323-3p, mmu-miR-340-5p, mmu-miR-342-3p, mmu-miR-34b-5p, mmu-miR-377-3p, mmu-miR-425-5p, mmu-miR-466d-5p, mmu-miR-466i-5p, mmu-miR-466k,
mmu-miR-466l-3p, mmu-miR-466l-5p, mmu-miR-495-3p, mmu-miR-5116, mmu-miR-582-5p, mmu-miR-92a-3p

microRNA set: facultative heterochromatin formation (GO:0140718)
